# DDAH1

Organism: Homo sapiens
Source: Harmonizome dataset Pathway Commons Protein-Protein Interactions
Set type: interacting protein
Association: protein-protein associations from low-throughput or high-throughput protein-protein interaction data
Measurement: association by data aggregation

dimethylarginine dimethylaminohydrolase 1. This gene belongs to the dimethylarginine dimethylaminohydrolase (DDAH) gene family. The encoded enzyme plays a role in nitric oxide generation by regulating cellular concentrations of methylarginines, which in turn inhibit nitric oxide synthase activity. [provided by RefSeq, Jul 2008] (NCBI Entrez Gene Database, 23576)

Genes (166):
PGAM1, PSMB1, HNRNPF, PSMA3, CRISPLD2, ANGPT2, CKMT1A, SMN2, TUBB8, UCHL1, PCP4, SERPINH1, TUBA1B, BOLA2, LPCAT2, DCD, EEF1A1, PEBP1, DNAJA1, SKP1, MAPRE1, GEMIN2, PSMB6, TUBB6, HSPA5,
FAR1, LOX, FLNC, TUBB3, HADHA, ALB, PSMA7, SEC16A, IQGAP3, RAB35, QDPR, DSG1, PSMA5, CDIPT, DPYSL2, GUK1, ASPH, TUBB, MYH9, RAB1A, PGD, GAPDH, TUBB4B, CAB39, FBXO2,
EXOC1, TUBA1A, GNAI1, EIF5A, PSMA6, MYO1C, MRPL16, PSMB7, ECH1, DNM1, RCN2, EXOC4, PRKDC, PAFAH1B1, PCP4L1, RAB14, TUBB2A, ELAVL1, YBX1, CEP290, BPNT1, HIRIP3, PSMA1, SGPL1, GRB10,
GPC4, UBE2V1, PTPN11, CNTNAP2, TRIM21, DYNLL1, TWF2, ENO3, PPP3R1, CPLX1, SH3BGRL2, HSPA6, SQOR, ALDOA, IQCB1, FLG2, GDI1, NUP188, PSMA4, ITGA11, RNH1, IGHG1, ATP5F1A, PSMB2, ANXA2,
PSMB3, HSP90AA1, ACTB, CALU, PSMB5, CKM, MDH1, CKB, ATP1A1, TPI1, CALCOCO2, YWHAB, TUBA4A, ANKAR, GDI2, PEA15, NRF1, PRDX1, GSTM1, THBS1, FYCO1, TUBA4B, PGK1, OXCT1, EMD,
TUBA1C, NEFM, SVOPL, SLC25A3, UBE2K, DRC4, FSCN1, HNRNPA2B1, FLNA, HSPA8, PSMA2, UBE3B, CALM1, ATP6V1G2, HSPB1, DTD1, LDHAL6A, MAP1B, SLC5A3, CALB1, MAG, HADHB, RAB3C, HBA2, FH,
MSR1, NUDT3, VAMP2, GEMIN4, HSPA9, DSP, NAP1L1, STXBP1, SYN2, RRBP1, HRNR, XPOT, ERC2, LTN1, PFDN2, SPATA24

Link: http://www.ncbi.nlm.nih.gov/gene/23576
